# spondyloepiphyseal dysplasia Stanescu type

Organism: Homo sapiens
Source: Alliance of Genome Resources disease annotations
Evidence codes: IAGP association of genotype and phenotype

A spondyloepiphyseal dysplasia characterized by accumulation of glycoprotein in chondrocytes, progressive joint contracture with premature degenerative joint disease, generalized platyspondyly, hypoplastic pelvis, epiphyseal flattening with metaphyseal splaying of the long bones, and enlarged phalangeal epimetaphyses of the hands that has material basis in heterozygous mutation in COL2A1 on chromosome 12q13.11.

Associated genes (1):
- COL2A1 (collagen type II alpha 1 chain): implicated, IAGP

Identifier: DOID:0112281
Synonyms: SED, Stanescu type; SEDSTN; Stanescu type of spondyloepiphyseal dysplasia
Parent terms: is a autosomal dominant disease; is a spondyloepiphyseal dysplasia
